Gene list: Granulocyte-monocyte progenitor:Germ
Species: Homo sapiens
Database: Enrichr library CellMarker Augmented 2021
Set type: marker genes of a cell type
Resource: http://biocc.hrbmu.edu.cn/CellMarker/

Genes (100):
- AIF1 (allograft inflammatory factor 1)
- ALOX5AP (arachidonate 5-lipoxygenase activating protein)
- AOAH (acyloxyacyl hydrolase)
- APBB1IP (amyloid beta precursor protein binding family B member 1 interacting protein)
- ARHGAP15 (Rho GTPase activating protein 15)
- ARHGAP25 (Rho GTPase activating protein 25)
- ARHGAP30 (Rho GTPase activating protein 30)
- ARHGAP9 (Rho GTPase activating protein 9)
- BIN2 (bridging integrator 2)
- C1orf162 (chromosome 1 open reading frame 162)
- CCR5 (C-C motif chemokine receptor 5)
- CD300A (CD300a molecule)
- CD34 (CD34 molecule)
- CD38 (CD38 molecule)
- CD48 (CD48 molecule)
- CD53 (CD53 molecule)
- CD74 (CD74 molecule)
- CD84 (CD84 molecule)
- CD86 (CD86 molecule)
- CD93 (CD93 molecule)
- CIITA (class II major histocompatibility complex transactivator)
- CSF2RB (colony stimulating factor 2 receptor subunit beta)
- CTSS (cathepsin S)
- CYTH4 (cytohesin 4)
- CYTIP (cytohesin 1 interacting protein)
- DOCK2 (dedicator of cytokinesis 2)
- DOCK8 (dedicator of cytokinesis 8)
- DOK2 (docking protein 2)
- EVI2B (ecotropic viral integration site 2B)
- FCER1G (Fc epsilon receptor Ig)
- FCGR2B (Fc gamma receptor IIb)
- FGD2 (FYVE, RhoGEF and PH domain containing 2)
- FGL2 (fibrinogen like 2)
- FGR (FGR proto-oncogene, Src family tyrosine kinase)
- FLI1 (Fli-1 proto-oncogene, ETS transcription factor)
- GBP4 (guanylate binding protein 4)
- GIMAP1 (GTPase, IMAP family member 1)
- GIMAP2 (GTPase, IMAP family member 2)
- GIMAP4 (GTPase, IMAP family member 4)
- GIMAP5 (GTPase, IMAP family member 5)
- GIMAP6 (GTPase, IMAP family member 6)
- GIMAP7 (GTPase, IMAP family member 7)
- GIMAP8 (GTPase, IMAP family member 8)
- GMFG (glia maturation factor gamma)
- GPR183 (G protein-coupled receptor 183)
- GPR65 (G protein-coupled receptor 65)
- HAVCR2 (hepatitis A virus cellular receptor 2)
- HCK (HCK proto-oncogene, Src family tyrosine kinase)
- HCLS1 (hematopoietic cell-specific Lyn substrate 1)
- HLA-DPA1 (major histocompatibility complex, class II, DP alpha 1)
- HLA-DPB1 (major histocompatibility complex, class II, DP beta 1)
- HLA-DRA (major histocompatibility complex, class II, DR alpha)
- IKZF1 (IKAROS family zinc finger 1)
- IL10RA (interleukin 10 receptor subunit alpha)
- IL16 (interleukin 16)
- IL2RG (interleukin 2 receptor subunit gamma)
- IL3RA (interleukin 3 receptor subunit alpha)
- IRF8 (interferon regulatory factor 8)
- ITGAL (integrin subunit alpha L)
- ITGAX (integrin subunit alpha X)
- ITGB2 (integrin subunit beta 2)
- JAML (junction adhesion molecule like)
- KLHL6 (kelch like family member 6)
- LAIR1 (leukocyte associated immunoglobulin like receptor 1)
- LAPTM5 (lysosomal protein transmembrane 5)
- LCP2 (lymphocyte cytosolic protein 2)
- LGALS9 (galectin 9)
- LILRB2 (leukocyte immunoglobulin like receptor B2)
- LILRB4 (leukocyte immunoglobulin like receptor B4)
- LST1 (leukocyte specific transcript 1)
- LY86 (lymphocyte antigen 86)
- MNDA (myeloid cell nuclear differentiation antigen)
- MPEG1 (macrophage expressed 1)
- MS4A6A (membrane spanning 4-domains A6A)
- MS4A7 (membrane spanning 4-domains A7)
- MYO1F (myosin IF)
- MYO1G (myosin IG)
- NCF1 (neutrophil cytosolic factor 1)
- NCF4 (neutrophil cytosolic factor 4)
- NCKAP1L (NCK associated protein 1 like)
- PARVG (parvin gamma)
- PECAM1 (platelet and endothelial cell adhesion molecule 1)
- PIK3CG (phosphatidylinositol-4,5-bisphosphate 3-kinase catalytic subunit gamma)
- PIK3R6 (phosphoinositide-3-kinase regulatory subunit 6)
- PLEK (pleckstrin)
- PTPRC (protein tyrosine phosphatase receptor type C)
- RASAL3 (RAS protein activator like 3)
- RCSD1 (RCSD domain containing 1)
- RNASE6 (ribonuclease A family member 6)
- SAMSN1 (SAM domain, SH3 domain and nuclear localization signals 1)
- SASH3 (SAM and SH3 domain containing 3)
- SLA (Src like adaptor)
- SNX20 (sorting nexin 20)
- SPI1 (Spi-1 proto-oncogene)
- TAGAP (T cell activation RhoGTPase activating protein)
- TIPE2 (TNF alpha induced protein 8 like 2)
- TNFRSF1B (TNF receptor superfamily member 1B)
- TRAF3IP3 (TRAF3 interacting protein 3)
- TYROBP (transmembrane immune signaling adaptor TYROBP)
- WDFY4 (WDFY family member 4)
